# Regulatory T (Treg) cell, Blood

Organism: Mus musculus
Source: CellMarker 2.0
Tissue: Blood
Condition: normal

Marker genes (3):
- Tcf7 (transcription factor 7, T cell specific): single-cell sequencing (PMID 29217582)
- Izumo1r (IZUMO1 receptor, JUNO): reported as Folr4; single-cell sequencing (PMID 29217582)
- Trbc2 (T cell receptor beta, constant 2): single-cell sequencing (PMID 29217582)

Cell Ontology: CL:0000815
Papers: Spatial reconstruction of immune niches by combining photoactivatable reporters and scRNA-seq. Science (New York, N.Y.) 2017 (PMID 29217582)
